GO term: diacylglycerol-dependent serine/threonine kinase activity
Species: Bos taurus
Database: Gene Ontology annotations
Description: Catalysis of the reaction: ATP + a protein = ADP + a phosphoprotein. This reaction requires diacylglycerol.
Identifier: GO:0004697
Synonyms: diacylglycerol-activated phospholipid-dependent PKC activity; diacylglycerol-activated phospholipid-dependent protein kinase C activity; PKC activity
Parent terms: is a protein serine/threonine kinase activity
Child terms with annotated genes: calcium,diacylglycerol-dependent serine/threonine kinase activity (5); diacylglycerol-dependent, calcium-independent serine/threonine kinase activity (3)
Aspect: molecular function
Evidence codes: IEA electronic annotation

Genes annotated directly: enables, IEA (16):
- PRKD1 (protein kinase D1)
- PRKCB (protein kinase C beta)
- PRKCE (protein kinase C epsilon)
- PRKD2 (protein kinase D2)
- PRKCI (protein kinase C iota)
- PRKD3 (protein kinase D3)
- PRKCQ (protein kinase C theta)
- PKN1 (protein kinase N1)
- PRKCA (protein kinase C alpha)
- PKN2 (protein kinase N2)
- PRKCG (protein kinase C gamma)
- PKN3 (protein kinase N3)
- PRKCH (protein kinase C eta)
- DGKQ (diacylglycerol kinase theta)
- PRKCZ (protein kinase C zeta)
- PRKCD (protein kinase C delta)
